microRNA set: histone H3-K4 trimethylation (GO:0080182)
Species: Rattus norvegicus
Database: miEAA, GO Annotations indirect mature

microRNAs (1):
- rno-miR-290
